Disease: Treacher Collins syndrome 1
Species: Danio rerio
Database: Alliance of Genome Resources disease annotations
Description: A Treacher Collins syndrome that has material basis in heterozygous mutation in the 'treacle' gene (TCOF1) on chromosome 5q32.
Identifier: DOID:0080789
Synonyms: TCOF1-RELATED CONDITION; TCOF1-RELATED DISORDERS; TCS1
Parent terms: is a Treacher Collins syndrome
Evidence codes: IEA electronic annotation

Associated genes (1):
- llcp (lisH-containing low complexity protein): implicated via orthology, IEA based on TCOF1 (Hsa)
